GTPase activator activity
Gallus gallus, Gene Ontology annotations

Binds to and increases the activity of a GTPase, an enzyme that catalyzes the hydrolysis of GTP.

Identifier: GO:0005096
Synonyms: GAP activity
Parent terms: is a enzyme activator activity; is a GTPase regulator activity
Aspect: molecular function
Evidence codes: IBA biological aspect of ancestor; IEA electronic annotation; ISS sequence or structural similarity

Genes annotated directly (7):
- ARHGAP19 (Rho GTPase activating protein 19): enables, IBA; IEA; ISS
- FLCN (folliculin): contributes to, IBA | enables, IEA
- GDI1 (GDP dissociation inhibitor 1): contributes to, IEA
- RP2 (RP2 activator of ARL3 GTPase): enables, IEA; IBA; ISS
- TBCD (tubulin folding cofactor D): enables, IEA; IBA; ISS
- TGM2 (transglutaminase 2): enables, ISS
- THY1 (Thy-1 cell surface antigen): enables, IBA; ISS

Genes annotated directly: enables, IEA (66):
- A0A8V0X3I4
- ALS2L (ALS2 C-terminal like)
- PIK3R3 (phosphoinositide-3-kinase regulatory subunit 3)
- FAM13A (family with sequence similarity 13 member A)
- A0A8V0XYZ6
- SMCR8 (Smith-Magenis syndrome chromosome region, candidate 8)
- TIAM2 (T-cell lymphoma invasion and metastasis 2)
- TBCC (tubulin folding cofactor C)
- ARHGAP39L (Rho GTPase activating protein 39 like)
- ARHGAP33L3 (Rho GTPase-activating protein 33 like 3)
- DOCK2 (dedicator of cytokinesis 2)
- ECT2 (epithelial cell transforming 2)
- RABGEF1 (RAB guanine nucleotide exchange factor 1)
- MTSS1L (MTSS1L, I-BAR domain containing)
- RALGAPB (Ral GTPase activating protein non-catalytic beta subunit)
- MYO9A (myosin IXA)
- ALS2 (alsin Rho guanine nucleotide exchange factor ALS2)
- VPS9D1 (VPS9 domain containing 1)
- PIK3R2 (phosphoinositide-3-kinase regulatory subunit 2)
- A0A8V0X3J8
- RIN2 (Ras and Rab interactor 2)
- ARHGAP42 (Rho GTPase activating protein 42)
- DOCK7 (dedicator of cytokinesis 7)
- ARHGAP35 (Rho GTPase activating protein 35)
- NCKAP1L (NCK associated protein 1 like)
- JUN (Jun proto-oncogene, AP-1 transcription factor subunit)
- ARHGAP40 (Rho GTPase activating protein 40)
- RAB3GAP1 (RAB3 GTPase activating protein catalytic subunit 1)
- AGFG1 (ArfGAP with FG repeats 1)
- OCRL (OCRL, inositol polyphosphate-5-phosphatase)
- PLCB1 (phospholipase C beta 1)
- INPP5B (inositol polyphosphate-5-phosphatase B)
- FAM13B (family with sequence similarity 13, member B)
- ARHGAP1 (Rho GTPase activating protein 1)
- C9orf72 (C9orf72-SMCR8 complex subunit homolog)
- ARAP3 (ArfGAP with RhoGAP domain, ankyrin repeat and PH domain 3)
- LOC107049808 (uncharacterized LOC107049808)
- ADGRB3 (adhesion G protein-coupled receptor B3)
- CDC42EP2 (CDC42 effector protein 2)
- ARFGAP3 (ADP ribosylation factor GTPase activating protein 3)
- ARHGEF16 (Rho guanine nucleotide exchange factor 16)
- PIK3R1 (phosphoinositide-3-kinase regulatory subunit 1)
- LRRK2 (leucine rich repeat kinase 2)
- ARHGAP10 (Rho GTPase activating protein 10)
- DEPDC5 (DEP domain containing 5)
- RAPGEF2 (Rap guanine nucleotide exchange factor 2)
- ARHGEF12 (Rho guanine nucleotide exchange factor 12)
- GNB5 (G protein subunit beta 5)
- ANKRD27 (ankyrin repeat domain 27)
- RASGRP3 (RAS guanyl releasing protein 3)
- DEPDC1B (DEP domain containing 1B)
- RGS12 (regulator of G-protein signaling 12)
- RABEP1 (rabaptin, RAB GTPase binding effector protein 1)
- GAPVD1 (GTPase activating protein and VPS9 domains 1)
- NRP1 (neuropilin 1)
- ARHGAP33L1 (Rho GTPase-activating protein 33 like 1)
- PDGFRB (platelet derived growth factor receptor beta)
- LARS (leucyl-tRNA synthetase)
- ARHGEF10L (Rho guanine nucleotide exchange factor 10 like)
- RIN3 (Ras and Rab interactor 3)
- DOCK5 (dedicator of cytokinesis 5)
- LOC107051449 (beta-arrestin-1)
- ARFGAP1 (ADP ribosylation factor GTPase activating protein 1)
- DOCK4 (dedicator of cytokinesis 4)
- RGS10 (regulator of G-protein signaling 10)
- MYO9B (myosin IXB)

Genes annotated directly: enables, IBA (36):
- A0A3Q2UBU5
- A0A8V0YAN8
- ARHGAP15 (Rho GTPase activating protein 15)
- DEPTOR (DEP domain containing MTOR-interacting protein)
- EXPH5 (exophilin 5)
- GRTP1 (growth hormone regulated TBC protein 1)
- IQGAP2 (IQ motif containing GTPase activating protein 2)
- IQGAP3 (IQ motif containing GTPase activating protein 3)
- LLGL1 (LLGL1, scribble cell polarity complex component)
- LLGL2 (LLGL2, scribble cell polarity complex component)
- LOC419242 (DEP domain containing MTOR-interacting protein)
- LOC423110 (USP6 N-terminal like)
- PREX1 (phosphatidylinositol-3,4,5-trisphosphate dependent Rac exchange factor 1)
- RASAL3 (RAS protein activator like 3)
- RGS13 (regulator of G-protein signaling 13)
- RGS16 (regulator of G-protein signaling 16)
- RGS17 (regulator of G-protein signaling 17)
- RGS19 (regulator of G-protein signaling 19)
- RGS20 (regulator of G-protein signaling 20)
- RGS4 (regulator of G-protein signaling 4)
- RGS5 (regulator of G-protein signaling 5)
- SEC23A (Sec23 homolog A, coat complex II component)
- SEC23B (Sec23 homolog B, coat complex II component)
- STXBP5L (syntaxin binding protein 5 like)
- SYNGAP1 (synaptic Ras GTPase activating protein 1)
- TBC1D1 (TBC1 domain family member 1)
- TBC1D14 (TBC1 domain family member 14)
- TBC1D22A (TBC1 domain family member 22A)
- TBC1D22B (TBC1 domain family member 22B)
- TBC1D2B (TBC1 domain family member 2B)
- TBC1D5 (TBC1 domain family member 5)
- TBC1D8 (TBC1 domain family member 8)
- TBC1D8B (TBC1 domain family member 8B)
- TBC1D9 (TBC1 domain family member 9)
- TBC1D9B (TBC1 domain family member 9B)
- TBCK (TBC1 domain containing kinase)

Genes annotated directly: enables, IEA; IBA (51):
TSC2 ADAP1L ASAP1 ARHGAP44 RASA3 ASAP2 GIT1 A0A8V0ZMJ5 TAGAP SRGAP1 RAP1GAP1 ARHGAP26 ACAP2 SIPA1L1 SGSM2 RASA2 ARHGAP20 RAP1GAP2 ADAP2 ARHGAP20B RALGAPA1 ADAP1 SH3BP1 BCR SGSM1
ARHGAP17 GARNL3 RALGAPA2 RGS6 ACAP3 RAP1GAP3 ARFGAP2 RASAL1 A0A8V0X346 RANGAP1 SMAP2 AGAP3 RASA4B CHN1 DDEFL1 ACAP1 ARAP2 AGAP1 OPHN1 RALBP1 SIPA1L2 SMAP1 ASAP3 ABR TBC1D20
RGS14

Genes annotated directly: enables, IBA; IEA (54):
A0A8V0X2W5, A0A8V0XRS1, A0A8V0Z8Q3, ARHGAP11B, ARHGAP12, ARHGAP18, ARHGAP21, ARHGAP22, ARHGAP24, ARHGAP25, ARHGAP27, ARHGAP28, ARHGAP29, ARHGAP31, ARHGAP33, ARHGAP36, ARHGAP39, ARHGAP45, ARHGAP5, ARHGAP6, ARHGAP8, DAB2IP, DLC1, EVI5, EVI5L,
GMIP, LOC100859467, LOC101749378, LOC429032, NF1, PREX2, RABGAP1, RABGAP1L, RACGAP1, RASA1, RGS1, RGS18, RGS7, RGS8, RGS9, SGSM3, SRGAP2, SRGAP3, STARD13, STARD8, SYDE1, TBC1D10A, TBC1D13, TBC1D15, TBC1D16,
TBC1D2, TBC1D30, TBC1D7, USP6NL
